GO term: transition metal ion binding
Species: Drosophila melanogaster
Database: Gene Ontology annotations
Description: Binding to a transition metal ions; a transition metal is an element whose atom has an incomplete d-subshell of extranuclear electrons, or which gives rise to a cation or cations with an incomplete d-subshell. Transition metals often have more than one valency state. Biologically relevant transition metals include vanadium, manganese, iron, copper, cobalt, nickel, molybdenum and silver.
Identifier: GO:0046914
Parent terms: is a metal ion binding
Child terms with annotated genes: iron ion binding (166); copper ion binding (24); zinc ion binding (532); nickel cation binding (1); manganese ion binding (26); molybdenum ion binding (3); cobalt ion binding (1)
Aspect: molecular function
Further genes annotated only to more specific terms: 750
Evidence codes: IEA electronic annotation

Genes annotated directly (1):
- Appl (beta amyloid protein precursor-like): enables, IEA
